# IRF3

Organism: Homo sapiens
Source: Enrichr library Transcription Factor PPIs
Set type: proteins that physically interact with the named protein or belong to its complex

Genes (75):
- SMAD4 (SMAD family member 4)
- IL12RB1 (interleukin 12 receptor subunit beta 1)
- IKBKB (inhibitor of nuclear factor kappa B kinase subunit beta)
- IRF5 (interferon regulatory factor 5)
- SMAD2 (SMAD family member 2)
- TRAF3 (TNF receptor associated factor 3)
- SUMO3 (small ubiquitin like modifier 3)
- SYT1 (synaptotagmin 1)
- HSP90AA1 (heat shock protein 90 alpha family class A member 1)
- CSNK2A1 (casein kinase 2 alpha 1)
- CAMK2A (calcium/calmodulin dependent protein kinase II alpha)
- TRIM3 (tripartite motif containing 3)
- RBCK1 (RANBP2-type and C3HC4-type zinc finger containing 1)
- GSS (glutathione synthetase)
- RBL2 (RB transcriptional corepressor like 2)
- RNF41 (ring finger protein 41)
- NCOA2 (nuclear receptor coactivator 2)
- TANK (TRAF family member associated NFKB activator)
- BAX (BCL2 associated X, apoptosis regulator)
- HDAC3 (histone deacetylase 3)
- PRKCB (protein kinase C beta)
- XIAP (X-linked inhibitor of apoptosis)
- TICAM1 (TIR domain containing adaptor molecule 1)
- EP300 (EP300 lysine acetyltransferase)
- MAFB (MAF bZIP transcription factor B)
- AKT1 (AKT serine/threonine kinase 1)
- TOMM70 (translocase of outer mitochondrial membrane 70)
- GRIP1 (glutamate receptor interacting protein 1)
- PPIP5K1 (diphosphoinositol pentakisphosphate kinase 1)
- TIRAP (TIR domain containing adaptor protein)
- CREBBP (CREB binding lysine acetyltransferase)
- CXCL11 (C-X-C motif chemokine ligand 11)
- PITX1 (paired like homeodomain 1)
- TICAM2 (TIR domain containing adaptor molecule 2)
- IRF7 (interferon regulatory factor 7)
- SUMO2 (small ubiquitin like modifier 2)
- CDKL2 (cyclin dependent kinase like 2)
- PRKDC (protein kinase, DNA-activated, catalytic subunit)
- MYD88 (MYD88 innate immune signal transduction adaptor)
- CUL1 (cullin 1)
- SERPINB2 (serpin family B member 2)
- MAVS (mitochondrial antiviral signaling protein)
- SUMO1 (small ubiquitin like modifier 1)
- ISG15 (ISG15 ubiquitin like modifier)
- STING1 (stimulator of interferon response cGAMP interactor 1)
- SGTA (small glutamine rich tetratricopeptide repeat co-chaperone alpha)
- PPIB (peptidylprolyl isomerase B)
- EWSR1 (EWS RNA binding protein 1)
- PRDX1 (peroxiredoxin 1)
- RELA (RELA proto-oncogene, NF-kB subunit)
- CITED1 (Cbp/p300 interacting transactivator with ED-rich tail 1)
- HERC5 (HECT and RLD domain containing E3 ubiquitin protein ligase 5)
- ZBP1 (Z-DNA binding protein 1)
- CTNNB1 (catenin beta 1)
- PIN1 (peptidylprolyl cis/trans isomerase, NIMA-interacting 1)
- AKT3 (AKT serine/threonine kinase 3)
- HMOX1 (heme oxygenase 1)
- PIAS4 (protein inhibitor of activated STAT 4)
- CD80 (CD80 molecule)
- SOCS1 (suppressor of cytokine signaling 1)
- RB1 (RB transcriptional corepressor 1)
- SMURF2 (SMAD specific E3 ubiquitin protein ligase 2)
- TBK1 (TANK binding kinase 1)
- IFNB1 (interferon beta 1)
- TRIM21 (tripartite motif containing 21)
- TMED7 (transmembrane p24 trafficking protein 7)
- IKBKE (inhibitor of nuclear factor kappa B kinase subunit epsilon)
- RIGI (RNA sensor RIG-I)
- UBC (ubiquitin C)
- HSP90AB1 (heat shock protein 90 alpha family class B member 1)
- RBL1 (RB transcriptional corepressor like 1)
- MAPK8 (mitogen-activated protein kinase 8)
- MAPK9 (mitogen-activated protein kinase 9)
- TLR2 (toll like receptor 2)
- PEX19 (peroxisomal biogenesis factor 19)
